# cardiac muscle cell fate commitment

Organism: Rattus norvegicus
Source: Gene Ontology annotations
Aspect: biological process
Evidence codes: IEA electronic annotation; ISO sequence orthology

The commitment of cells to specific cardiac muscle cell fates and their capacity to differentiate into cardiac muscle cells. Cardiac muscle cells are striated muscle cells that are responsible for heart contraction.

Genes annotated directly (4):
- Acvr1 (activin A receptor type 1): involved in, ISO
- Tbx3 (T-box transcription factor 3): acts upstream of or within, ISO
- Wnt3a (Wnt family member 3A): acts upstream of or within, ISO | involved in, IEA; ISO
- Wt1 (WT1 transcription factor): involved in, ISO

Further genes annotated to more specific terms (3):
- Nkx2-5 (NK2 homeobox 5)
- Tbx18 (T-box transcription factor 18)
- Tbx5 (T-box transcription factor 5)

Identifier: GO:0060923
Synonyms: cardiomyocyte cell fate commitment; heart muscle cell fate commitment
Parent terms: is a muscle cell fate commitment; is a cardiac cell fate commitment; part of cardiac muscle cell differentiation
Child terms with annotated genes: cardiac pacemaker cell fate commitment (3)
